Organism: Canis lupus familiaris
Source: Gene Ontology annotations
Aspect: biological process
Evidence codes: IEA electronic annotation

Genes annotated directly (1):
- CHRND (cholinergic receptor nicotinic delta subunit): involved in, IEA

Further genes annotated to more specific terms (18):
TNNT1, CHRNB1, TNNI2, MYH8, RCSD1, GAA, MB, CHRNA1, SYNM, TNNI1, STAC2, TNNI3, STAC, CHRNG, TCAP, MYH14, TNNT3, MYH3

GO term: musculoskeletal movement
The movement of an organism or part of an organism using mechanoreceptors, the nervous system, striated muscle and/or the skeletal system.
Identifier: GO:0050881
Parent terms: is a multicellular organismal movement; is a neuromuscular process
Child terms with annotated genes: skeletal muscle contraction (19)
